Organism: Homo sapiens
Source: Harmonizome dataset GAD Gene-Disease Associations
Set type: disease
Association: gene-disease associations curated from genetic association studies
Measurement: genetic association by data aggregation from genome-wide association and other genetic association studies

Genes (1):
- MAPT (microtubule associated protein tau)

Set: primary progressive aphasia
Primary progressive aphasia (PPA) is a neurodegenerative disorder, characterized by a primary dissolution of language, with relative sparing of other mental faculties for at least the first 2 years of illness. PPA is recognized as the language variant in the frontotemporal dementia (FTD; see this term) spectrum of disorders. PPA can be classified into 3 subtypes based on specific speech and language features: semantic dementia (SD), progressive non-fluent aphasia (PNFA) and logopenic progressive aphasia (lv-PPA) (see these terms). (Orphanet Rare Disease Ontology, Orphanet_95432)
